Organism: Canis lupus familiaris
Source: Gene Ontology annotations
Aspect: biological process
Evidence codes: IBA biological aspect of ancestor; IEA electronic annotation

Genes annotated directly (4):
- GPC4 (glypican 4): involved in, IBA; IEA
- GPC6 (glypican 6): involved in, IBA; IEA
- NETO1 (neuropilin and tolloid like 1): involved in, IBA
- NETO2 (neuropilin and tolloid like 2): involved in, IBA

Genes annotated directly: involved in, IEA (8):
ADAM10, DAG1, GABARAP, VPS26B, IQSEC2, HRAS, RAP1A, OGT

GO term: regulation of neurotransmitter receptor localization to postsynaptic specialization membrane
Any process that modulates the frequency, rate or extent of neurotransmitter receptor localization to postsynaptic specialization membrane.
Identifier: GO:0098696
Parent terms: is a regulation of biological quality; is a regulation of protein localization to synapse; is a regulation of receptor localization to synapse; is a regulation of protein localization to cell periphery; is a regulation of protein localization to membrane
Regulates: regulates neurotransmitter receptor localization to postsynaptic specialization membrane
